Organism: Sus scrofa
Source: Gene Ontology annotations
Aspect: biological process
Evidence codes: IBA biological aspect of ancestor; IEA electronic annotation

Genes annotated directly (4):
- EPPK1 (epiplakin 1): involved in, IBA
- NEFH (neurofilament heavy chain): involved in, IBA; IEA
- PKP1 (plakophilin 1): involved in, IEA
- PKP2 (plakophilin 2): involved in, IBA; IEA

Further genes annotated to more specific terms (2):
NEFL NEFM

GO term: intermediate filament bundle assembly
The formation of the bundles of intermediate filaments. Intermediate filament-associated proteins (IFAPs) cross-link intermediate filaments with one another, forming a bundle or a network, and with other cell structures, including the plasma membrane. The organization of intermediate filaments and their supportive function in various cells types depends in large part on their linkage to other cell structures via IFAPs.
Identifier: GO:0045110
Parent terms: is a cellular component assembly; is a intermediate filament organization
Child terms with annotated genes: neurofilament bundle assembly (2)
